Organism: Mus musculus
Source: miEAA, miRPathDB GO Biological process mature

microRNAs (6):
- mmu-miR-378a-3p
- mmu-miR-1960
- mmu-miR-152-3p
- mmu-miR-148a-3p
- mmu-miR-148b-3p
- mmu-miR-509-5p

microRNA set: T cell proliferation
